# Visual phototransduction

Organism: Rattus norvegicus
Source: Reactome, Enrichment Map gene sets
Note: members projected from human orthologs

Genes (81):
- Agrn (agrin)
- Akr1b10 (aldo-keto reductase family 1 member B10)
- Akr1c1 (aldo-keto reductase family 1, member C1)
- Akr1c2 (aldo-keto reductase family 1, member C2)
- Apoa1 (apolipoprotein A1)
- Apoa2 (apolipoprotein A2)
- Apoa4 (apolipoprotein A4)
- Apob (apolipoprotein B)
- Apoc2 (apolipoprotein C2)
- Apoc3 (apolipoprotein C3)
- Apoe (apolipoprotein E)
- Apom (apolipoprotein M)
- Awat2 (acyl-CoA wax alcohol acyltransferase 2)
- Bco1 (beta-carotene oxygenase 1)
- Bco2 (beta-carotene oxygenase 2)
- Calm3 (calmodulin 3)
- Camkmt (calmodulin-lysine N-methyltransferase)
- Clps (colipase)
- Cnga1 (cyclic nucleotide gated channel subunit alpha 1)
- Cngb1 (cyclic nucleotide gated channel subunit beta 1)
- Cyp4v3 (cytochrome P450, family 4, subfamily v, polypeptide 3)
- Dhrs3 (dehydrogenase/reductase 3)
- Fnta (farnesyltransferase, CAAX box, subunit alpha)
- Fntb (farnesyltransferase, CAAX box, subunit beta)
- Gnat1 (G protein subunit alpha transducin 1)
- Gnb1 (G protein subunit beta 1)
- Gnb5 (G protein subunit beta 5)
- Gngt1 (G protein subunit gamma transducin 1)
- Gpc1 (glypican 1)
- Gpc2 (glypican 2)
- Gpc3 (glypican 3)
- Gpc4 (glypican 4)
- Gpc5 (glypican 5)
- Gpc6 (glypican 6)
- Gpihbp1 (glycosylphosphatidylinositol anchored high density lipoprotein binding protein 1)
- Grk1 (G protein-coupled receptor kinase 1)
- Grk4 (G protein-coupled receptor kinase 4)
- Guca1a (guanylate cyclase activator 1A)
- Guca1b (guanylate cyclase activator 1B)
- Gucy2e (guanylate cyclase 2E)
- Gucy2f (guanylate cyclase 2F)
- Lpl (lipoprotein lipase)
- Lrat (lecithin retinol acyltransferase)
- Lrp1 (LDL receptor related protein 1)
- Lrp10 (LDL receptor related protein 10)
- Lrp12 (LDL receptor related protein 12)
- Lrp2 (LDL receptor related protein 2)
- Lrp8 (LDL receptor related protein 8)
- Metap1 (methionyl aminopeptidase 1)
- Metap2 (methionyl aminopeptidase 2)
- Myo7a (myosin VIIA)
- Nmt1 (N-myristoyltransferase 1)
- Nmt2 (N-myristoyltransferase 2)
- Opn1mw (opsin 1, medium wave sensitive)
- Opn1sw (opsin 1, short wave sensitive)
- Pde6a (phosphodiesterase 6A)
- Pde6b (phosphodiesterase 6B)
- Pde6g (phosphodiesterase 6G)
- Plb1 (phospholipase B1)
- Pnlip (pancreatic lipase)
- Ppef1 (protein phosphatase with EF-hand domain 1)
- Rbp1 (retinol binding protein 1)
- Rbp2 (retinol binding protein 2)
- Rbp3 (retinol binding protein 3)
- Rbp4 (retinol binding protein 4)
- Rcvrn (recoverin)
- Rdh10 (retinol dehydrogenase 10)
- Rdh11 (retinol dehydrogenase 11)
- Rdh12 (retinol dehydrogenase 12)
- Rgs9 (regulator of G-protein signaling 9)
- Rgs9bp (regulator of G protein signaling 9 binding protein)
- Rho (rhodopsin)
- Rlbp1 (retinaldehyde binding protein 1)
- Rpe65 (retinoid isomerohydrolase RPE65)
- Sag (S-antigen visual arrestin)
- Sdc1 (syndecan 1)
- Sdc2 (syndecan 2)
- Sdc3 (syndecan 3)
- Sdc4 (syndecan 4)
- Stra6 (signaling receptor and transporter of retinol STRA6)
- Ttr (transthyretin)

Identifier: R-RNO-2187338.1
